Organism: Homo sapiens
Source: Gene Ontology annotations
Aspect: biological process
Evidence codes: IEA electronic annotation; IGI genetic interaction

Genes annotated directly (3):
- GSK3B (glycogen synthase kinase 3 beta): involved in, IEA
- NSFL1C (NSFL1 cofactor): involved in, IGI with UBXN2B (has input AURKA; happens during mitotic prophase) PMID:23649807; IEA
- UBXN2B (UBX domain protein 2B): involved in, IGI with NSFL1C (has input AURKA; happens during mitotic prophase) PMID:23649807; IEA

GO term: negative regulation of protein localization to centrosome
Any process that stops, prevents or reduces the frequency, rate or extent of protein localization to centrosome.
Identifier: GO:1904780
Synonyms: down regulation of protein localisation to centrosome; down regulation of protein localization to centrosome; down-regulation of protein localisation to centrosome; down-regulation of protein localization to centrosome; downregulation of protein localisation to centrosome; downregulation of protein localization to centrosome
Parent terms: is a negative regulation of protein localization; is a regulation of protein localization to centrosome
Regulates: negatively regulates protein localization to centrosome
